psoriasis 15, pustular, susceptibility to
Homo sapiens, GenCC gene-disease validity submissions

Identifier: MONDO:0014494

Genes (1):
- AP1S3 (adaptor related protein complex 1 subunit sigma 3): strong (autosomal dominant, G2P) PMID:24791904; moderate (autosomal dominant, PanelApp Australia) PMID:24791904 PMID:27388993
